transport vesicle
Saccharomyces cerevisiae S288C, Gene Ontology annotations

Any of the vesicles of the constitutive secretory pathway, which carry cargo from the endoplasmic reticulum to the Golgi, between Golgi cisternae, from the Golgi to the ER (retrograde transport) or to destinations within or outside the cell.

Identifier: GO:0030133
Synonyms: constitutive secretory pathway transport vesicle
Parent terms: is a cytoplasmic vesicle; part of endomembrane system
Child terms with annotated genes: trans-Golgi network transport vesicle (15); COPI-coated Golgi to ER transport vesicle (4); transport vesicle membrane (36); exocytic vesicle (1)
Aspect: cellular component
Evidence codes: IDA direct assay; IEA electronic annotation

Genes annotated directly (7):
- CDS1 (phosphatidate cytidylyltransferase): located in, IEA
- EXO70 (GTP-Rho binding exocyst subunit EXO70): located in, IEA
- EXO84 (exocyst subunit EXO84): located in, IEA
- KRE6 (beta-glucan synthesis-associated protein KRE6): located in, IDA PMID:21193403
- MYO2 (myosin 2): located in, IDA PMID:23079598
- SEC2 (guanine nucleotide exchange factor SEC2): located in, IDA PMID:12045183; IEA
- SEC4 (Rab family GTPase SEC4): located in, IDA PMID:23079598

Further genes annotated to more specific terms (41):
APL1, APL2, APL4, APM1, APM2, APS1, ATG23, ATG9, BCH1, BCH2, BOS1, BUD7, CCC2, CHC1, CHS5, CHS6, CLC1, DNF3, ERV41, EXP1, MST27, MST28, NEL1, SAR1, SEC13,
SEC16, SEC20, SEC22, SEC23, SEC24, SEC31, SEC7, SFB2, SFB3, SNC1, SNC2, UFE1, USE1, USO1, VMA21, VTI1
